Organism: Candidozyma auris
Source: Gene Ontology annotations
Aspect: biological process
Evidence codes: IEA electronic annotation

Genes annotated directly: acts upstream of or within, IEA (8):
B9J08_004386, B9J08_001992, B9J08_004504, B9J08_004054, B9J08_003048, B9J08_000332, B9J08_003956, CJI97_001477

GO term: poly(A)+ mRNA export from nucleus
The directed movement of poly(A)+ mRNA out of the nucleus into the cytoplasm.
Identifier: GO:0016973
Synonyms: poly(A) mRNA export from nucleus; poly(A)+ mRNA export from cell nucleus; poly(A)+ mRNA export out of nucleus; poly(A)+ mRNA transport from nucleus to cytoplasm; poly(A)+ mRNA-nucleus export
Parent terms: is a mRNA export from nucleus
